Organism: Homo sapiens
Source: ChEA3 tissue library, brain
Content: genes co-expressed with the factor in samples of this tissue

Co-expressed genes (300):
CHD9, BRS3, ZSCAN30, FER, ZNF638, AC092646.2, ZNF644, TEX35, OR1L6, KRT8P24, RP11-216P6.2, SUMO1P2, DNAJC10, CD164, DMTF1, RP11-52B19.1, PPP1R12A, MARCHF7, TAOK1, ANKRD28, DIS3, JMJD1C, CEP350, ROCK1, CCDC88A,
TIGD1, FYB1, SEPTIN7, ANKRD36BP2, BLTP3B, ANKRD36C, REV3L, ZNF140, MAP4K5, KANSL1L, TCF4, ASTN2, PHIP, VPS13B, HTN1, KMT2C, TMEM212, FOXG1, TADA1, PUS7L, TOP2B, CFAP69, ADAM32, PAPOLA, FRYL,
CEP170, ZNF292, BIRC6, FAM171B, SFT2D2, ACSM2B, NEK1, NLGN1, SUB1, RBPJ, AC021876.4, KCNE4, RPL31P58, ORC4, FRK, SMCHD1, CCSER1, PGAP1, SESN3, TRAPPC3L, PIK3C3, UBE3A, MIPOL1, TBC1D8B, ROBO1,
ANKRD36, SNX13, UGGT2, FSIP2, MCTP2, NOTCH2, GLCCI1, ZMYM2, VCPIP1, SPTLC3, SACS, ITPRID2, CYP2A7, TWF1, PRKCA, SULT1B1, DENND4C, CD2AP, FBXO11, FGD4, RPAP2, SP3, MORC4, TMX3, EPPIN,
REXO1L1P, AC009948.7, LIFR, XAF1, BCL11B, ZFYVE16, USP47, ZBTB44, NEDD4, TTC21B, CNEP1R1, ACSS3, SRGAP2B, FAM241A, PPIP5K2, CDC42BPA, NXNL2, MARCKS, SLCO5A1, KPNA5, SMARCAD1, RP11-30B1.1, TRPS1, DST, VPS13C,
ROBO2, SHISA9, MYORG, ADAMTS9, AKT3, RC3H2, ATP9B, ZNF436, HECTD1, C2CD5, WDPCP, SPINK13, PARGP1, RIF1, CYSLTR1, CCDC186, LDHAL6CP, BLOC1S6, PUM2, OGA, LGI1, ALPK1, ZNF471, EIF4B, DDX3Y,
SOS2, RALGAPA1, USP34, TPH2, DZIP3, DPY19L2P2, CACNB2, CPD, PTPN4, TMEM182, AL023806.1, ITPR2, BAZ2B, PHKA1P1, ANGPTL1, SLK, KYNU, SEL1L, ZNF91, SYNE2, TRIP12, ARHGAP5, ADGRB3, ATP10B, MAGI1,
LIMA1, STAG2, ZBED5, EIF4E, KCNV1, RASA1, RIMKLB, SCYL2, PJA2, BMPR1A, IGDCC4, CCDC169, MBNL1, INTU, PHC3, NFIA, ZNF680, MPPED2, TTC3, DLG1, SPAG9, PIK3CA, RB1CC1, UBA6, GADL1,
ARAP2, TRPM7, DDX3X, EFHC1, RANBP2, SNX14, ALMS1, NAB1, ATP2B4, SDCBP, BTBD10, PCDHA4, ZMYND11, CAPZA2, VTA1, CTD-2554C21.2, CX3CR1, EVI5, EPG5, GOLGB1, MIB1, ZNF154, ZYG11B, NIPBL, BCHE,
FBXO4, SIPA1L1, MATR3, RP11-357G3.2, APC, USO1, CLN5, PPP6R3, RP11-749H20.3, PIKFYVE, GPSM2, PIGK, TCF12, KMT2E, TMEM45A, RGPD6, LIMD1, ERBIN, ZC3H14, ADAM10, ANKRD12, EHBP1, SACM1L, HAPSTR1, ATOSA,
BNIP3L, DDX5, FAM13C, P4HA1, TFPI, SPRED1, SLC35F1, HFM1, CYB5R4, SEMA6D, EYA4, TNIK, GNAI3, THUMPD1, HTN3, GAB1, UBR3, WDR11, PTPRG, ZNF543, MACF1, CAMK2D, SRGAP2C, CHD6, ARFGEF1,
SMIM18, ZNF117, TRIM22, KLHL28, CPLANE1, CEP162, RP11-153M7.3, FCRL5, ANKRD50, PPP1CB, SCAPER, BZW1, ATM, ZNF148, CAMSAP2, SLC38A2, RYR3, TANC2, ARHGAP31, GRIA1, ETV5, KLHL24, CFAP54, LINC02898, RP11-453N18.1

Transcription factor: ZBTB1 (zinc finger and BTB domain containing 1)
